Organism: Rattus norvegicus
Source: Rat Genome Database disease ontology annotations
Evidence codes: ISO sequence orthology

Genes annotated directly (1):
- Gata3 (GATA binding protein 3): ISO from ClinVar PMID:23996088

Disease: childhood B-cell acute lymphoblastic leukemia
A childhood acute lymphoblastic leukemia that has material basis in B-cells.
Identifier: DOID:0080146
Parent terms: is a childhood acute lymphocytic leukemia; is a B-lymphoblastic leukemia/lymphoma
